Organism: Homo sapiens
Source: miEAA, miRWalk GO mature

microRNAs (18):
hsa-miR-31-5p, hsa-miR-1226-3p, hsa-miR-200a-3p, hsa-miR-1180-3p, hsa-miR-30a-5p, hsa-miR-34a-5p, hsa-miR-335-5p, hsa-miR-221-3p, hsa-miR-155-5p, hsa-miR-744-5p, hsa-miR-484, hsa-miR-615-3p, hsa-miR-103a-3p, hsa-miR-124-3p, hsa-miR-16-5p, hsa-miR-331-3p, hsa-miR-532-3p, hsa-miR-214-3p

microRNA set: GO0043587 tongue morphogenesis
